# NR1I3 (nuclear receptor subfamily 1 group I member 3)

Organism: Homo sapiens
Source: ChEA3 tissue library, endocrine glands
Content: genes co-expressed with the factor in samples of this tissue

Co-expressed genes (300):
SLC9A4, RPL7P23, DDX50P1, ADAM3A, QPCTL, ISLR2, LRRIQ1, FBXW12, HCN1, ANKS3, ATP8B5P, C1orf146, RPL12P26, AC005740.3, AC005077.7, RP11-510I6.2, NPHS2, RP11-465I4.3, RPL12P7, CLSPN, NR2E1, NPM3, PLPPR4, FAR2P3, BST1,
RPL31P50, PRR7, NCF4, EIF4BP2, RP11-603K19.1, CFAP206, MALRD1, ING2, ZNF268, RPP21, ACOXL, CIBAR1P2, TECRP1, KIAA1210, PLAC9, SLIRP-OT1, EIF3EP2, PLPPR2, ZNF8, GSG1, FAM27E3, NAGK, RPL10P3, GALNTL5, RPL7P9,
TNNT2, HEATR5B, RP11-805L22.2, UGT1A1, CEP112, SDHAF4, KHDC1, RP11-646D13.1, NALCN, CFAP299, MS4A7, SLC8B1, TTLL9, MIDEAS, P2RX5-TAX1BP3, AC013262.1, CIART, CDYL, ZNF157, PDSS2, ZC3H12D, CCL15, SCIMP, FAM86DP, C12orf43,
ZNF260, RPH3A, BCL11A, TTLL7, TMEM119, SPATA32, MICB, PCDHGA5, BCORP1, WFDC8, GPR82, FANCC, GCSHP5, C20orf144, PARPBP, SLC68A1, GPATCH11, CATSPERB, PAEP, TRIM39, MNS1, RPL34P31, GCSH, STOML1, GNG7,
NOL9, LHX9, MTBP, BRIP1, RPL12P1, PARP11, PLA2G4E, RP11-169L17.3, PLEKHS1, SLC35E2A, NTAN1, IGFLR1, LIN28B, INPP5E, RP11-77I22.4, KCNMB4, ACSM2B, RP11-153I24.5, POLR1D, SLC36A3, HSD17B7, RHOXF2, CD27, PPIL3, BRD4,
CORO2A, GS1-184P14.2, CLVS1, FAM227B, AJUBA, MKNK1, AC007679.1, KLF8, APBA2, KLHDC8B, IDO2, SLITRK2, FARSB, TENT4B, VWA5B1, MARCKSL1P2, AMD1P4, DOC2A, DFFA, CDH7, SLC35F1, ZC3H8, BCDIN3D, AGMO, KLHL35,
IRAK1BP1, ZNF576, IQANK1, ZNF880, SFXN1, THAP9, DTD2, OAZ3, TECR, RP11-621K7.1, LZTS2, FFAR2, KCNAB3, PDZD7, ZFP30, HAX1, ARFRP1, RPL34P27, ITGAD, PFAS, RNF121, AACS, ISG20, INSYN1, SRARP,
ATP5MJ, CMBL, CNTLN, PPIAP11, RBM48, ZNF718, PPP1R27, IGHVII-30-43, DNAH17, RND2, IPO5P1, XPNPEP3, TRMT2B, GRM6, HVCN1, NUP43, TJP1, LRAT, RP11-24B13.2, RGS17, CYP8B1, SHOX, AARS2, RP5-928E24.4, MECR,
SNX11, SLC35B4, DGKB, SPECC1L-ADORA2A, HEMGN, DDX55, SPN, CRB1, AC136289.1, ATP1B2, ZNF876P, PAQR8, LRCH3, MITD1, TMEM169, CPB1, GCM1, CYP2B6, TTC34, ZNF724, KLHL6, STRN, NUDT7, ATAD3C, FCN1,
MINAR2, ZNF212, CREG2, LYPD3, CTC-281F24.3, RP4-569D19.5, SRGAP3, PAN3, RNASEK-C17orf49, ATP5F1EP2, SKINT1L, PPIAL4G, ZNF385A, SCNM1, SLC44A5, PINLYP, SERAC1, CSF3R, SHANK2, SLC24A2, CENPL, METTL2A, PACS2, NIPAL1, RP11-51O6.1,
NEUROD1, RPP14, HACD1, WDR59, CARD19, ZNF500, MTHFD2P1, SLC60A1, AL049794.1, ZNF540, MIX23, NBEAP1, NME6, ZNF674, EBPL, ARLN, MARVELD3, AC009237.8, PPARGC1B, ACTR10, TYW2, RP11-331G2.6, MED15P9, HACE1, CLN6,
NUBPL, CCL5, RAB40B, MYO3B, AC004057.1, RGMA, EFR3B, NIFKP4, FAM221A, CRYBB2P1, FAM161A, ATP5F1E, ZNF587, NDUFA10, TANGO2, S1PR3, EXPH5, ZNF280B, DCAF10, LETM2, CDH18, MORN3, TRIM72, ZNF253, RNF152
